Organism: Homo sapiens
Source: miEAA, miRTarBase mature

microRNAs (40):
- hsa-miR-1277-5p
- hsa-miR-4753-3p
- hsa-miR-8064
- hsa-miR-4799-5p
- hsa-miR-3922-3p
- hsa-miR-297
- hsa-miR-7-2-3p
- hsa-miR-4729
- hsa-miR-1236-3p
- hsa-miR-223-5p
- hsa-miR-4658
- hsa-miR-6881-3p
- hsa-miR-5011-5p
- hsa-miR-7159-5p
- hsa-miR-7-1-3p
- hsa-miR-574-5p
- hsa-miR-548s
- hsa-miR-6769b-3p
- hsa-miR-4263
- hsa-miR-567
- hsa-miR-3190-5p
- hsa-miR-511-3p
- hsa-miR-5589-3p
- hsa-miR-3183
- hsa-miR-6780a-3p
- hsa-miR-4723-3p
- hsa-miR-3659
- hsa-miR-1-3p
- hsa-miR-3926
- hsa-miR-3065-5p
- hsa-miR-335-5p
- hsa-miR-3126-3p
- hsa-miR-190a-3p
- hsa-miR-7111-3p
- hsa-miR-8485
- hsa-miR-130b-5p
- hsa-miR-6790-5p
- hsa-miR-3924
- hsa-miR-3176
- hsa-miR-576-5p

microRNA set: ITGA1
